# response to rapamycin

Organism: Dictyostelium discoideum
Source: Gene Ontology annotations
Aspect: biological process
Evidence codes: IMP mutant phenotype

Any process that results in a change in state or activity of a cell or an organism (in terms of movement, secretion, enzyme production, gene expression, etc.) as a result of a rapamycin stimulus.

Genes annotated directly (2):
- atg8 (autophagy protein 8): acts upstream of or within, IMP PMID:24772931
- DDB_G0275225 (hypothetical protein): acts upstream of or within, IMP PMID:22266904

Further genes annotated to more specific terms (5):
DDB_G0267942, DDB_G0269670, DDB_G0280921, DDB_G0281781, DDB_G0292188

Identifier: GO:1901355
Parent terms: is a response to ether; is a response to alcohol; is a response to ketone; is a response to nitrogen compound
Child terms with annotated genes: cellular response to rapamycin (5)
